Organism: Homo sapiens
Source: miEAA, miRWalk GO mature

microRNAs (19):
hsa-let-7b-5p, hsa-let-7e-5p, hsa-miR-103a-3p, hsa-miR-130b-3p, hsa-miR-132-3p, hsa-miR-142-3p, hsa-miR-151a-5p, hsa-miR-155-5p, hsa-miR-18b-5p, hsa-miR-19a-3p, hsa-miR-26b-5p, hsa-miR-296-3p, hsa-miR-30a-5p, hsa-mir-31, hsa-miR-31-5p, hsa-miR-331-3p, hsa-miR-335-5p, hsa-miR-451a, hsa-miR-92a-3p

microRNA set: GO0045176 apical protein localization
